Organism: Saccharomyces cerevisiae S288C
Source: Gene Ontology annotations
Aspect: biological process
Evidence codes: IBA biological aspect of ancestor; IEA electronic annotation

Genes annotated directly (3):
- FRE7 (putative ferric-chelate reductase): involved in, IBA
- AIM14 (putative metalloreductase): involved in, IBA
- FRE8 (putative ferric-chelate reductase): involved in, IBA

Genes annotated directly: involved in, IEA (5):
ARN1, ARN2, GEX1, GEX2, SIT1

Further genes annotated to more specific terms (1):
ENB1

GO term: siderophore-iron import into cell
A process in which iron (Fe3+) is solubilized by ferric iron-specific chelators, known as siderophores is imported into the cell by transmembrane transport or endocytosis.
Identifier: GO:0033214
Synonyms: iron assimilation by chelation and transport
Parent terms: is a import into cell; is a siderophore-dependent iron import pathway; is a iron coordination entity transport
Child terms with annotated genes: ferric-enterobactin import into cell (1)
